Cadm1
Mus musculus, miEAA, miRTarBase mature

microRNAs (5):
mmu-miR-15a-5p mmu-miR-181a-5p mmu-miR-126a-5p mmu-miR-16-5p mmu-miR-7b-5p
